Organism: Rattus norvegicus
Source: miEAA, GO Annotations indirect mature

microRNAs (3):
rno-miR-29a-3p, rno-miR-98-5p, rno-miR-16-5p

microRNA set: positive regulation of G1/S transition of mitotic cell cycle (GO:1900087)
